Structure: tracheal pit
Species: Drosophila melanogaster
Database: Alliance of Genome Resources curated wild-type expression
Description: Deep and narrow pit formed by the invagination of a tracheal placode in a late extended germ band embryo. Invagination of the placode begins during stage 11. Branches begin to bud from the pit during stage 11, with a dorsal and ventral stem being apparent by mid-stage 12. The pit closes over during stage 13. There are 10 pairs of tracheal pits - one pair in each tracheal metamere (each segment from T2 to A8). Pits are located in the central one third of each parasegment, with the most anterior in parasegment 4 and the most posterior in parasegment 14.
Identifier: FBbt:00005036
Synonyms: embryonic tracheal pit; tracheal sac
Parent terms: is a tracheal primordium; part of late extended germ band embryo
Child terms with annotated genes: mesothoracic tracheal pit (1); metathoracic tracheal pit (1); abdominal tracheal pit (1); tracheal lateral trunk primordium (3); tracheal transverse connective primordium (2); dorsal tracheal branch primordium (3); spiracular tracheal branch primordium (1); ganglionic tracheal branch primordium (3); visceral tracheal branch primordium (12); tracheal dorsal trunk primordium (31)

Genes expressed here (57):
- stumps (stumps): (embryonic stage 11, immunohistochemistry) PMID:12097338; (embryonic stage 11, RNA in situ) PMID:8816799
- elB (elbow B): (embryonic stage 11, RNA in situ) PMID:12117809
- emc (extra macrochaetae): (embryonic stage 11, RNA in situ) PMID:7956831; (embryonic stage 10, RNA in situ) PMID:7956831; 1 more
- e (ebony): (embryonic stage 11, immunohistochemistry) PMID:19715698; (embryonic stage 12, immunohistochemistry) PMID:19715698
- veli (veli): (embryonic stage 11, immunohistochemistry) PMID:18177979
- hry (hairy): (embryonic stage 12, in situ reporter) PMID:28305477; (embryonic stage 17, in situ reporter) PMID:28305477; 8 more
- dnt (doughnut on 2): (extended germ band stage, RNA in situ) PMID:10231580; (embryonic stage 11, RNA in situ) PMID:9858720
- mew (multiple edematous wings): (embryonic stage 12, RNA in situ) PMID:12729556
- upd1 (unpaired 1): (dorsal closure stage, transcript expression) PMID:9784499; (embryonic stage 16, transcript expression) PMID:9784499; 9 more
- abd-A (abdominal A): (embryonic stage, immunohistochemistry) PMID:1983117
- dome (domeless): (embryonic stage 11, RNA in situ) PMID:11696329
- dap (dacapo): (embryonic stage 11, RNA in situ) PMID:11850176
- 18w (18 wheeler): (embryonic stage 17, in situ reporter) PMID:7848870; (embryonic stage 14, in situ reporter) PMID:7848870; 14 more
- rho (rhomboid): (embryonic stage, in situ reporter) PMID:1325394; (embryonic stage, RNA in situ) PMID:2110920; 1 more
- brk (brinker): (embryonic stage 11, RNA in situ) PMID:10393112
- crb (crumbs): (embryonic stage 11, immunohistochemistry) PMID:18177979; (embryonic stage 13, RNA in situ) PMID:10662667
- ine (inebriated): (late embryonic stage, RNA in situ) PMID:8917579
- apt (apontic): (embryonic stage 9, northern) PMID:9310327; (embryonic stage 11, northern) PMID:9310327; 2 more
- rdx (roadkill): (embryonic stage 11, RNA in situ) PMID:20978080
- vn (vein): (embryonic stage 10, RNA in situ) PMID:8824589
- ci (cubitus interruptus): (embryonic stage 11, protein expression) PMID:20978080
- Mvl (Malvolio): (embryonic stage 10, RNA in situ) PMID:7621816; (embryonic stage 10, in situ reporter) PMID:7621816
- cv (crossveinless): (embryonic stage 11, RNA in situ) PMID:15936330; (embryonic stage 11, RNA in situ) PMID:19244280
- peb (pebbled): (embryonic stage 12, immunohistochemistry) PMID:10694415; (embryonic stage 13, immunohistochemistry) PMID:10694415; 1 more
- scb (scab): (embryonic stage 9, RNA in situ) PMID:9409675
- tld (tolloid): (embryonic stage, transcript expression) PMID:1840509
- ptc (patched): (embryonic stage 11, RNA in situ) PMID:20978080
- tgo (tango): (embryonic stage 11, immunohistochemistry) PMID:9409674; (embryonic stage 11, RNA in situ) PMID:9374395
- aop (anterior open): (embryonic stage 11, immunohistochemistry) PMID:10079364
- knrl (knirps-like): (embryonic stage 15, RNA in situ) PMID:11118880; (embryonic stage 14, RNA in situ) PMID:11118880; 5 more
- Hs6st (Heparan sulfate 6-O-sulfotransferase): (embryonic stage 11, RNA in situ) PMID:11278892; (embryonic stage 10, RNA in situ) PMID:11278892
- Socs36E (Suppressor of cytokine signaling at 36E): (embryonic stage 12, RNA in situ) PMID:15488148; (embryonic stage 13, RNA in situ) PMID:15488148
- aPKC (atypical protein kinase C): (embryonic stage 14, immunohistochemistry) PMID:10995441
- noc (no ocelli): (embryonic stage 11, RNA in situ) PMID:12117809
- nmo (nemo): (embryonic stage 13, RNA in situ) PMID:11231065; (embryonic stage 10, RNA in situ) PMID:11231065; 3 more
- ttk (tramtrack): (extended germ band stage, RNA in situ) PMID:1372245
- Fur1 (Furin 1): (embryonic stage, RNA in situ) PMID:8491178
- Tom (Twin of m4): (embryonic stage 11, northern) PMID:10662650; (embryonic stage 11, immunohistochemistry) PMID:10662650
- bib (big brain): (embryonic stage 11, immunohistochemistry) PMID:9367444
- ImpL2 (Ecdysone-inducible gene L2): (embryonic stage 9, RNA in situ) PMID:8306886; (embryonic stage 11, RNA in situ) PMID:20978080
- hh (hedgehog): (embryonic stage 11, RNA in situ) PMID:20978080
- arm (armadillo): (embryonic stage, immunohistochemistry) PMID:2225066
- btl (breathless): (embryonic stage 17, RNA in situ) PMID:8330538; (embryonic stage 16, RNA in situ) PMID:8330538; 17 more
- trh (trachealess): (embryonic stage 10, in situ reporter) PMID:8557198; (embryonic stage 11, RNA in situ) PMID:11696329; 1 more
- tkv (thickveins): (embryonic stage 12, RNA in situ) PMID:8044839; (embryonic stage 11, RNA in situ) PMID:8044839; 1 more
- Dg (Dystroglycan): (embryonic stage, RNA in situ) PMID:18820475; (embryonic stage 10, RNA in situ) PMID:15161095
- MFS3 (Major Facilitator Superfamily Transporter 3): (embryonic stage 14, RNA in situ) PMID:18255354; (embryonic stage 12, RNA in situ) PMID:18255354; 3 more
- rl (rolled): (embryonic stage 11, immunohistochemistry) PMID:10457022; (embryonic stage 11, immunohistochemistry) PMID:9342046
- lola (longitudinals lacking): (embryonic stage 10, RNA in situ) PMID:12897787
- sas (stranded at second): (embryonic stage 13, RNA in situ) PMID:10662667
- vvl (ventral veins lacking): (embryonic stage 11, RNA in situ) PMID:20171201; (embryonic stage 15, immunohistochemistry) PMID:7828848; 9 more
- Mkp3 (Mitogen-activated protein kinase phosphatase 3): (embryonic stage 11, RNA in situ) PMID:15704110
- asrij (asrij): (embryonic stage 10, RNA in situ) PMID:12690451; (embryonic stage 11, RNA in situ) PMID:12690451
- Doa (Darkener of apricot): (embryonic stage 10, RNA in situ) PMID:11014821; (embryonic stage 11, RNA in situ) PMID:11014821
- kni (knirps): (late extended germ band stage, RNA in situ) PMID:11118880; (embryonic stage 14, RNA in situ) PMID:11118880; 6 more
- prd (paired): (embryonic stage 11, in situ reporter) PMID:17959166
- Lrch (Leucine-rich-repeats and calponin homology domain protein): (embryonic stage 12, RNA in situ) PMID:20805893; (embryonic stage 11, RNA in situ) PMID:20805893

Further genes annotated to more specific terms (34):
aft, Cda4, CG10936, CG11370, CG11905, CG16786, CG16959, CG18507, CG31523, CG3777, CG6847, Cht10, dnd, dysf, exp, fj, form3, Mipp1, mmy, obst-A, Pgant2, Rab11, robo2, salm, sn,
SP1029, tal-1A, tal-2A, tal-3A, tal-AA, unpg, wdp, wgn, zfh2
